positive regulation of adipose tissue development (GO:1904179)
Homo sapiens, miEAA, GO Annotations indirect mature

microRNAs (137):
hsa-miR-215-5p hsa-miR-192-5p hsa-miR-6838-5p hsa-miR-200b-3p hsa-miR-130a-3p hsa-miR-130b-3p hsa-miR-105-5p hsa-miR-7515 hsa-miR-6833-5p hsa-miR-3185 hsa-miR-1-3p hsa-miR-567 hsa-miR-520d-5p hsa-miR-132-3p hsa-miR-23b-3p hsa-miR-19a-3p hsa-miR-148b-3p hsa-miR-1229-3p hsa-miR-129-5p hsa-miR-675-3p hsa-miR-221-3p hsa-miR-181a-5p hsa-miR-29a-3p hsa-miR-449b-5p hsa-miR-301b-3p
hsa-miR-30a-5p hsa-miR-8059 hsa-miR-519d-5p hsa-miR-8063 hsa-miR-1298-5p hsa-miR-138-5p hsa-miR-33a-5p hsa-miR-604 hsa-miR-548e-5p hsa-miR-200c-3p hsa-miR-154-3p hsa-miR-4793-3p hsa-miR-126-3p hsa-miR-299-3p hsa-miR-3158-5p hsa-miR-548at-5p hsa-miR-1305 hsa-miR-451b hsa-miR-3179 hsa-miR-524-5p hsa-miR-7853-5p hsa-miR-30e-5p hsa-miR-6885-3p hsa-miR-124-3p hsa-miR-4471
hsa-miR-20b-5p hsa-miR-3690 hsa-let-7d-5p hsa-miR-22-3p hsa-miR-6762-3p hsa-miR-3190-3p hsa-miR-607 hsa-miR-373-3p hsa-miR-29c-3p hsa-miR-16-2-3p hsa-miR-195-5p hsa-miR-20a-5p hsa-miR-195-3p hsa-miR-4474-5p hsa-miR-199a-5p hsa-miR-335-5p hsa-miR-1185-5p hsa-miR-4657 hsa-miR-155-3p hsa-miR-331-3p hsa-miR-544a hsa-miR-199b-5p hsa-miR-3613-5p hsa-miR-6822-5p hsa-miR-561-3p
hsa-miR-181c-5p hsa-miR-4781-3p hsa-miR-137-3p hsa-miR-6738-3p hsa-miR-4295 hsa-miR-497-5p hsa-miR-34a-5p hsa-miR-889-5p hsa-miR-3149 hsa-miR-181b-5p hsa-miR-128-3p hsa-miR-6864-5p hsa-miR-9-5p hsa-miR-3120-3p hsa-miR-193b-3p hsa-miR-217-5p hsa-miR-3666 hsa-miR-652-3p hsa-miR-216a-5p hsa-miR-3130-3p hsa-miR-155-5p hsa-miR-34a-3p hsa-miR-582-5p hsa-miR-4698 hsa-miR-29b-3p
hsa-miR-15a-5p hsa-miR-15b-5p hsa-miR-16-5p hsa-miR-101-3p hsa-miR-519c-3p hsa-miR-218-5p hsa-miR-4491 hsa-miR-301a-3p hsa-miR-1-5p hsa-miR-647 hsa-miR-767-5p hsa-miR-26a-5p hsa-miR-297 hsa-miR-4638-3p hsa-miR-127-5p hsa-miR-133b hsa-miR-519a-3p hsa-miR-520c-3p hsa-miR-454-3p hsa-miR-487a-3p hsa-miR-27b-3p hsa-miR-6772-3p hsa-miR-6750-5p hsa-miR-449a hsa-miR-429
hsa-miR-519b-3p hsa-miR-424-5p hsa-miR-92a-3p hsa-miR-142-5p hsa-miR-27a-3p hsa-miR-539-5p hsa-miR-543 hsa-miR-26b-5p hsa-let-7b-5p hsa-let-7c-5p hsa-miR-19b-3p hsa-miR-204-5p
